Set: offer
Species: Homo sapiens
Database: Harmonizome dataset GeneRIF Biological Term Annotations
Set type: biological term
Association: gene-biological term associations from literature-supported statements describing functions of genes
Measurement: association by literature curation

Genes (215):
ACE2, ACLY, ADAMTS13, ADIPOQ, ADORA2A, AHR, AHSG, AKT2, ALAD, ALKBH5, APOC3, APOE, APP, AR, ARRB1, ASH2L, ASPA, ATF4, BDKRB1, BIRC5, BIRC7, BRAF, BRCA1, BRCA2, C3,
CASP12, CASP14, CASR, CCN2, CD36, CD44, CDH13, CDKN2A, CFH, CFTR, CHRNE, CLU, CNR1, CNR2, COMMD1, CRIPTO, CRP, CSF3, CSNK2A1, CXCL14, CXCR4, CYGB, CYP19A1, CYP1B1, CYP26A1,
DDIT3, DFFA, DNMT1, DPP4, DRD4, DYNLT1, E2F1, EDNRA, EGFR, ENPP1, EPB41, ERBB2, ERCC2, ERCC4, ERCC5, ESR1, ESR2, EZR, FASN, FBXW7, FGF21, FLT3, FMR1, FZD1, FZD8,
GAD2, GATA4, GH2, GINS1, GLI1, GNAI1, GPER1, GPSM1, GPX1, GSK3B, HAS1, HBEGF, HCAR2, HDAC7, HFE, HK1, HLA-B, HMGB1, HMOX1, HOXD9, HSP90AA1, HTRA1, HTT, IDO1, IGF1R,
IL17A, INHBB, ITGA6, ITGAV, ITGB3, JUN, KAT2B, KCNN2, KIF11, KIR3DL2, KISS1, KIT, KITLG, KRAS, LBP, LDHB, LRRK2, MAPK1, MAPK8, MAPT, MC1R, MCU, MDM2, MET, MFN2,
MIR100, MIR199A2, MIR214, MIR223, MIR34A, MIR485, MIR708, MKNK1, MMP2, MR1, MSH2, MSH6, MSN, MTDH, MTOR, MYOD1, NEWENTRY, NPM1, NQO1, NR3C1, OXT, PALB2, PBX1, PDGFB, PGR,
PIN1, PLAUR, POLI, POSTN, PPARG, PPP1CB, PRKCD, PRKCE, PRNP, PROX1, PSEN1, PTEN, PURB, RAD51C, RALBP1, REG4, RHOB, RIN1, ROCK1, ROCK2, RTE1, S100A7, SERPINE1, SERPINF1, SET,
SIAH1, SLC3A1, SLC6A3, SLC6A4, SMAD2, SORT1, SPP1, STMN1, TACR1, TERF1, TERF2, TERT, TGFB1, TGFBI, THAP1, THY1, TIMP1, TINF2, TLR4, TNF, TNFRSF10B, TNFRSF1B, TNFRSF4, TNFRSF8, TNFRSF9,
TNFSF13B, TP53, TYMS, UCP2, VDAC1, VEGFA, VSNL1, WNT1, WNT3A, WT1, WWOX, XBP1, XRCC6, YPEL5, ZFP36
